# multiple synostoses syndrome 2

Organism: Homo sapiens
Source: Rat Genome Database disease ontology annotations
Evidence codes: EXP inferred from experiment; IAGP association of genotype and phenotype

A multiple synostoses syndrome that is characterized by progressive joint fusions of the fingers, wrists, ankles, and cervical spine; characteristic facies, including a broad hemicylindrical nose; and progressive conductive hearing loss and that has material basis in heterozygous mutation in the GDF5 gene on chromosome 20q11.

Genes annotated directly (1):
- GDF5 (growth differentiation factor 5): EXP from CTD; IAGP from OMIM; IAGP from ClinVar PMID:25741868

Identifier: DOID:0081318
Synonyms: SYNS2
Parent terms: is a multiple synostoses syndrome
